GO term: humanin receptor complex
Species: Mus musculus
Database: Gene Ontology annotations
Description: A protein complex that acts as a receptor for the neuroprotective peptide humanin (HN). In humans the receptor complex is a trimer composed of CNTFR, IL6ST and IL27RA. HN binding to IL27RA and CNTFR induces oligomerization of the three subunits.
Identifier: GO:7770013
Synonyms: HN receptor complex
Parent terms: is a plasma membrane signaling receptor complex
Aspect: cellular component
Evidence codes: IEA electronic annotation; ISO sequence orthology

Genes annotated directly (3):
- Cntfr (ciliary neurotrophic factor receptor): part of, IEA; ISO
- Il6st (interleukin 6 signal transducer): part of, IEA; ISO
- Il27ra (interleukin 27 receptor, alpha): part of, IEA; ISO
